nuclear division
Canis lupus familiaris, Gene Ontology annotations

The division of a cell nucleus into two nuclei, with DNA and other nuclear contents distributed between the daughter nuclei.

Identifier: GO:0000280
Parent terms: is a organelle fission
Child terms with annotated genes: meiotic nuclear division (105); mitotic nuclear division (118)
Aspect: biological process
Evidence codes: IEA electronic annotation

Genes annotated directly: involved in, IEA (5):
ESPL1, PLK1, SKA1, TTK, WAPL

Further genes annotated to more specific terms (215):
A0A8I3MVX6, A0A8I3N126, A0A8I3NB52, A0A8I3NMS6, A0A8I3P4P5, A0A8I3P6F9, A0A8I3PB01, A0A8I3PE27, A0A8I3S0P2, AAAS, ABRAXAS1, ABRAXAS2, AKAP8, ANKLE1, ANKLE2, ANKRD53, ARHGEF10, ASZ1, ATM, AURKA, BAG6, BANF1, BCL2L11, BRDT, BRIP1,
BRME1, C14orf39, C1orf146, CCDC61, CCDC66, CCNB1, CCNB1IP1, CDCA5, CDCA8, CENPA, CENPC, CENPE, CENPI, CENPK, CENPS, CENPX, CHAMP1, CHEK2, CHMP1A, CHMP2A, CHMP2B, CHMP3, CHMP4A, CHMP4C, CHMP7,
CLASP1, CLASP2, CNTD1, DCAF13, DDB1, DMC1, DNMT3L, EME1, EML4, ERCC4, FANCD2, FANCM, FBXO47, FIGNL1, FIRRM, FOXJ2, FOXJ3, GSK3B, HFM1, HORMAD1, HORMAD2, HSF5, IHO1, INCENP, ING2,
INO80, KASH5, KATNB1, KCTD19, KIF11, KIF14, KIF18A, KIF18B, KIF20A, KIF20B, KIF22, KIF23, KIF2C, KIF3B, KIF4A, KIFC1, KLHDC8B, KLHL22, KNL1, KNTC1, LOC100683373, LOC100684931, LOC100687713, LOC102154136, LOC119863904,
LOC119864915, LOC119868166, LOC487020, LOC612779, M1AP, MAD1L1, MAEL, MAP10, MAP9, MARF1, MEI1, MEI4, MEIKIN, MEIOB, MEIOC, MIS12, MISP, MSH4, MSH5, MUS81, MZT1, NCAPD2, NCAPD3, NCAPG, NCAPG2,
NCAPH, NCAPH2, NDC80, NDE1, NDEL1, NIPBL, NSL1, NUDC, NUF2, NUP62, PHF13, PIBF1, PRC1, PRICKLE1, PSMC3IP, PSRC1, PTEN, PTTG1, RAB11A, RAB24, RACGAP1, RAD51, RAD51C, RAD51D, RAD54B,
RAD54L, RAN, RBM46, REEP3, RNF212, RNF212B, RPL10L, RRS1, SEH1L, SGO1, SGO2, SHCBP1L, SKA3, SLC25A31, SLX4, SMC1A, SMC2, SMC3, SMC4, SNRNP200, SPAG5, SPAST, SPATA22, SPDL1, SPICE1,
SPIRE1, SPIRE2, SPO11, STAG2, SUN1, SYCE1, SYCE1L, SYCE2, SYCE3, SYCP1, SYCP2, SYCP2L, TDRD9, TDRKH, TERB1, TERB2, TEX11, TEX12, TEX14, TEX15, TOP2A, TOP2B, TPX2, TRIP13, TTN,
TUBG1, TUBG2, UBE2S, UHRF1, USP16, VPS4A, WASHC5, WEE2, WRAP73, ZCWPW1, ZNF207, ZNF541, ZSWIM7, ZW10, ZWINT
